Organism: Caenorhabditis elegans
Source: Gene Ontology annotations
Aspect: molecular function
Evidence codes: IMP mutant phenotype

Genes annotated directly (1):
- rtcb-1: enables, IMP (part of IRE1-mediated unfolded protein response; has input xbp-1) PMID:25366321; IMP (part of IRE1-mediated unfolded protein response; has input xbp-1) PMID:25429148

GO term: RNA ligase (ATP) activity
Catalysis of the reaction: ATP + (ribonucleotide)n-3'-hydroxyl + 5'-phospho-(ribonucleotide)m = (ribonucleotide)n+m + AMP + diphosphate.
Identifier: GO:0003972
Parent terms: is a RNA ligase activity
